Activation of C3 and C5
Rattus norvegicus, Reactome, Enrichment Map gene sets

Identifier: 10184585
Note: members projected from human orthologs

Genes (5):
- C2 (complement C2)
- C4b (complement C4B)
- C5 (complement C5)
- C4a (complement C4A (Rodgers blood group))
- C3 (complement C3)
